Organism: Homo sapiens
Source: Harmonizome dataset HMDB Metabolites of Enzymes
Set type: metabolite
Association: protein-metabolite associations by manual literature curation
Measurement: association by literature curation

Genes (34):
APOA1, APOA4, APOA5, APOB, APOC3, APOE, CD36, CEL, CES1, CETP, CPT1A, CPT1B, CPT2, DGAT1, DGAT2, LIPA, LIPC, LIPE, LIPF, LIPG, LPL, MGLL, MOGAT1, MOGAT2, MOGAT3,
MTTP, P4HB, PLB1, PNLIP, PNLIPRP1, PNLIPRP2, PNPLA3, PNPLA4, SLC27A1

Gene set: TG(14:1(9Z)/22:5(4Z,7Z,10Z,13Z,16Z)/20:4(8Z,11Z,14Z,17Z))
Link: http://www.hmdb.ca/metabolites/HMDB48248
